Phenotype: increased surfactant secretion
Species: Mus musculus
Database: Mouse Genome Informatics, Mammalian Phenotype annotations of single-gene genotypes
Description: greater production or release from pneumocytes of surfactant, a phospholipid present in the lungs that controls surface tension in the alveoli
Identifier: MP:0010992
Synonyms: increased production of surfactant
Parent terms: is a abnormal surfactant secretion

Genes whose perturbation gives this phenotype (3):
- Adgrf5 (adhesion G protein-coupled receptor F5): Adgrf5<tm1.2Bstc>/Adgrf5<tm1.2Bstc> PMID:23684610; Adgrf5<tm1Shiro>/Adgrf5<tm1Shiro> PMID:23922714; Adgrf5<tm1.2Jpbs>/Adgrf5<tm1.2Jpbs> PMID:23590306
- Hopx (HOP homeobox): Hopx<tm1.1Joe>/Hopx<tm1.1Joe> PMID:16510470
- Lamp3 (lysosomal-associated membrane protein 3): Lamp3<em1Damme>/Lamp3<em1Damme> PMID:34161347
